DG(20:1n9/0:0/20:3n6)
Homo sapiens, Harmonizome dataset HMDB Metabolites of Enzymes

Link: http://www.hmdb.ca/metabolites/HMDB56223
Set type: metabolite
Association: protein-metabolite associations by manual literature curation
Measurement: association by literature curation

Genes (108):
- AGK (acylglycerol kinase)
- AKAP13 (A-kinase anchoring protein 13)
- ARAF (A-Raf proto-oncogene, serine/threonine kinase)
- ARHGAP29 (Rho GTPase activating protein 29)
- ARHGAP45 (Rho GTPase activating protein 45)
- ARHGEF2 (Rho/Rac guanine nucleotide exchange factor 2)
- ARHGEF28 (Rho guanine nucleotide exchange factor 28)
- AWAT1 (acyl-CoA wax alcohol acyltransferase 1)
- AWAT2 (acyl-CoA wax alcohol acyltransferase 2)
- BRAF (B-Raf proto-oncogene, serine/threonine kinase)
- CDC42BPA (CDC42 binding protein kinase alpha)
- CDC42BPB (CDC42 binding protein kinase beta)
- CDC42BPG (CDC42 binding protein kinase gamma)
- CDIPT (CDP-diacylglycerol--inositol 3-phosphatidyltransferase)
- CDS1 (CDP-diacylglycerol synthase 1)
- CDS2 (CDP-diacylglycerol synthase 2)
- CEL (carboxyl ester lipase)
- CHPT1 (choline phosphotransferase 1)
- CIT (citron rho-interacting serine/threonine kinase)
- DAGLA (diacylglycerol lipase alpha)
- DAGLB (diacylglycerol lipase beta)
- DEF8 (differentially expressed in FDCP 8 homolog)
- DGAT1 (diacylglycerol O-acyltransferase 1)
- DGAT2 (diacylglycerol O-acyltransferase 2)
- DGAT2L6 (diacylglycerol O-acyltransferase 2 like 6)
- DGKA (diacylglycerol kinase alpha)
- DGKB (diacylglycerol kinase beta)
- DGKD (diacylglycerol kinase delta)
- DGKE (diacylglycerol kinase epsilon)
- DGKG (diacylglycerol kinase gamma)
- DGKH (diacylglycerol kinase eta)
- DGKI (diacylglycerol kinase iota)
- DGKK (diacylglycerol kinase kappa)
- DGKQ (diacylglycerol kinase theta)
- GAL3ST1 (galactose-3-O-sulfotransferase 1)
- GMIP (GEM interacting protein)
- KSR1 (kinase suppressor of ras 1)
- KSR2 (kinase suppressor of ras 2)
- LIPC (lipase C, hepatic type)
- LIPE (lipase E, hormone sensitive type)
- LIPF (lipase F, gastric type)
- LIPG (lipase G, endothelial type)
- LPL (lipoprotein lipase)
- MOGAT1 (monoacylglycerol O-acyltransferase 1)
- MOGAT2 (monoacylglycerol O-acyltransferase 2)
- MOGAT3 (monoacylglycerol O-acyltransferase 3)
- MYO9B (myosin IXB)
- PCYT1A (phosphate cytidylyltransferase 1A, choline)
- PGS1 (phosphatidylglycerophosphate synthase 1)
- PITPNM1 (phosphatidylinositol transfer protein membrane associated 1)
- PLCB1 (phospholipase C beta 1)
- PLCB2 (phospholipase C beta 2)
- PLCB3 (phospholipase C beta 3)
- PLCB4 (phospholipase C beta 4)
- PLCD1 (phospholipase C delta 1)
- PLCD3 (phospholipase C delta 3)
- PLCD4 (phospholipase C delta 4)
- PLCE1 (phospholipase C epsilon 1)
- PLCG1 (phospholipase C gamma 1)
- PLCG2 (phospholipase C gamma 2)
- PLCH1 (phospholipase C eta 1)
- PLCH2 (phospholipase C eta 2)
- PLCZ1 (phospholipase C zeta 1)
- PLEKHM1 (pleckstrin homology and RUN domain containing M1)
- PLEKHM3 (pleckstrin homology domain containing M3)
- PLPP1 (phospholipid phosphatase 1)
- PLPP2 (phospholipid phosphatase 2)
- PLPP3 (phospholipid phosphatase 3)
- PNLIP (pancreatic lipase)
- PNLIPRP1 (pancreatic lipase related protein 1)
- PNLIPRP2 (pancreatic lipase related protein 2 (gene/pseudogene))
- PNLIPRP3 (pancreatic lipase related protein 3)
- PNPLA2 (patatin like domain 2, triacylglycerol lipase)
- PNPLA3 (patatin like domain 3, 1-acylglycerol-3-phosphate O-acyltransferase)
- PNPLA4 (patatin like domain 4, phospholipase and triacylglycerol lipase)
- PRKCA (protein kinase C alpha)
- PRKCB (protein kinase C beta)
- PRKCD (protein kinase C delta)
- PRKCE (protein kinase C epsilon)
- PRKCG (protein kinase C gamma)
- PRKCH (protein kinase C eta)
- PRKCI (protein kinase C iota)
- PRKCQ (protein kinase C theta)
- PRKCZ (protein kinase C zeta)
- PRKD1 (protein kinase D1)
- PRKD2 (protein kinase D2)
- PRKD3 (protein kinase D3)
- RAF1 (Raf-1 proto-oncogene, serine/threonine kinase)
- RAPGEF2 (Rap guanine nucleotide exchange factor 2)
- RASGRP1 (RAS guanyl releasing protein 1)
- RASGRP2 (RAS guanyl releasing protein 2)
- RASGRP4 (RAS guanyl releasing protein 4)
- RASSF1 (Ras association domain family member 1)
- ROCK1 (Rho associated coiled-coil containing protein kinase 1)
- ROCK2 (Rho associated coiled-coil containing protein kinase 2)
- SGMS1 (sphingomyelin synthase 1)
- SGMS2 (sphingomyelin synthase 2)
- SLC27A1 (solute carrier family 27 member 1)
- STAC3 (SH3 and cysteine rich domain 3)
- TNS2 (tensin 2)
- TRPC3 (transient receptor potential cation channel subfamily C member 3)
- TRPC6 (transient receptor potential cation channel subfamily C member 6)
- TRPC7 (transient receptor potential cation channel subfamily C member 7)
- UNC13A (unc-13 homolog A)
- UNC13B (unc-13 homolog B)
- UNC13C (unc-13 homolog C)
- VAV2 (vav guanine nucleotide exchange factor 2)
- VAV3 (vav guanine nucleotide exchange factor 3)
